Set: BCL7A
Species: Homo sapiens
Database: Enrichr library BioPlex 2017
Set type: proteins that physically interact with the named protein or belong to its complex
Resource: http://bioplex.hms.harvard.edu/

Genes (46):
- BICRAL (BICRA like chromatin remodeling complex associated protein)
- EMC8 (ER membrane protein complex subunit 8)
- BCL7C (BAF chromatin remodeling complex subunit BCL7C)
- INO80 (INO80 complex ATPase subunit)
- ACTL6B (actin like 6B)
- SMARCA2 (SWI/SNF related BAF chromatin remodeling complex subunit ATPase 2)
- BICRA (BRD4 interacting chromatin remodeling complex associated protein)
- DPF1 (double PHD fingers 1)
- BRD9 (bromodomain containing 9)
- SMARCC2 (SWI/SNF related BAF chromatin remodeling complex subunit C2)
- POTEJ (POTE ankyrin domain family member J)
- INO80E (INO80 complex subunit E)
- SMARCA4 (SWI/SNF related BAF chromatin remodeling complex subunit ATPase 4)
- DPF2 (double PHD fingers 2)
- ACTL6A (actin like 6A)
- ARID1A (AT-rich interaction domain 1A)
- MRTFB (myocardin related transcription factor B)
- SMARCD3 (SWI/SNF related BAF chromatin remodeling complex subunit D3)
- SMARCE1 (SWI/SNF related BAF chromatin remodeling complex subunit E1)
- ACTBL2 (actin beta like 2)
- SPIRE2 (spire type actin nucleation factor 2)
- ARID1B (AT-rich interaction domain 1B)
- SPIRE1 (spire type actin nucleation factor 1)
- SMARCD1 (SWI/SNF related BAF chromatin remodeling complex subunit D1)
- KLHL23 (kelch like family member 23)
- PBRM1 (polybromo 1)
- MRTFA (myocardin related transcription factor A)
- DPF3 (double PHD fingers 3)
- SMARCC1 (SWI/SNF related BAF chromatin remodeling complex subunit C1)
- SS18 (SS18 subunit of BAF chromatin remodeling complex)
- SMARCB1 (SWI/SNF related BAF chromatin remodeling complex subunit B1)
- BRD7 (bromodomain containing 7)
- INO80C (INO80 complex subunit C)
- SCIN (scinderin)
- PHACTR4 (phosphatase and actin regulator 4)
- PHACTR2 (phosphatase and actin regulator 2)
- PHF10 (PHD finger protein 10)
- ACTR8 (actin related protein 8)
- WDR54 (WD repeat domain 54)
- MYO1B (myosin IB)
- CAP2 (cyclase associated actin cytoskeleton regulatory protein 2)
- SMARCD2 (SWI/SNF related BAF chromatin remodeling complex subunit D2)
- CAP1 (cyclase associated actin cytoskeleton regulatory protein 1)
- GSN (gelsolin)
- ARID2 (AT-rich interaction domain 2)
- TWF2 (twinfilin actin binding protein 2)
